Disease: Copper-Overload Cirrhosis
Species: Homo sapiens
Database: DisGeNET, all sources
UMLS: C1876165
Class: Disease or Syndrome

Score 0.3 or more (11):
- ACTA2 (actin alpha 2, smooth muscle)
- CASP3 (caspase 3)
- HGF (hepatocyte growth factor)
- KRT7 (keratin 7)
- KRT19 (keratin 19)
- SMAD2 (SMAD family member 2)
- MET (MET proto-oncogene, receptor tyrosine kinase)
- MKI67 (marker of proliferation Ki-67)
- STAT3 (signal transducer and activator of transcription 3)
- TGFB1 (transforming growth factor beta 1)
- COMMD1 (copper metabolism domain containing 1)
